Organism: Mus musculus
Source: Gene Ontology annotations
Aspect: biological process
Evidence codes: IBA biological aspect of ancestor; IDA direct assay; IEA electronic annotation; IMP mutant phenotype; ISO sequence orthology

Genes annotated directly (6):
- Gart (phosphoribosylglycinamide formyltransferase): involved in, IDA PMID:8299947; IEA; ISO PMID:2183217
- Paics (phosphoribosylaminoimidazole carboxylase, phosphoribosylaminoribosylaminoimidazole, succinocarboxamide synthetase): involved in, IEA; IBA; ISO PMID:27590927
- Adsl (adenylosuccinate lyase): involved in, IMP PMID:6480832; IEA
- Ppat (phosphoribosyl pyrophosphate amidotransferase): involved in, IDA PMID:6327016; IEA
- Atic (5-aminoimidazole-4-carboxamide ribonucleotide formyltransferase/IMP cyclohydrolase): involved in, IMP PMID:26144885; IBA; IEA; ISO; 1 more
- Pfas (phosphoribosylformylglycinamidine synthase (FGAR amidotransferase)): involved in, IEA; ISO PMID:27590927

GO term: 'de novo' IMP biosynthetic process
The chemical reactions and pathways resulting in the formation of IMP, inosine monophosphate, by the stepwise assembly of a purine ring on ribose 5-phosphate.
Identifier: GO:0006189
Synonyms: 'de novo' IMP anabolism; 'de novo' IMP biosynthesis; 'de novo' IMP formation; 'de novo' IMP synthesis
Parent terms: is a IMP biosynthetic process
